Organism: Mus musculus
Source: Alliance of Genome Resources curated wild-type expression (part 4 of 6)
Aspect: anatomical structure
Further genes annotated only to more specific terms: 326

Genes expressed here, continued:
- Kif11: (TS22, RNA in situ) PMID:14681479
- Kif15: (TS22, RNA in situ) PMID:14681479
- Kif17: (TS23, RNA in situ) PMID:16602821
- Kif18a: (TS23, RNA in situ) PMID:16602821
- Kif1a: (TS26, RT-PCR) PMID:30995482
- Kif1b: (TS26, RT-PCR) PMID:30995482; (TS23, RNA in situ) PMID:16602821
- Kif4: (TS22, RNA in situ) PMID:14681479
- Kif5a: (TS23, RNA in situ) PMID:16602821; (TS22, RNA in situ) PMID:14681479
- Kif5b: (TS22, RNA in situ) PMID:14681479
- Kifc1: (TS22, RNA in situ) PMID:14681479
- Kifc2: (TS22, RNA in situ) PMID:14681479
- Kifc5b: (TS22, RNA in situ) PMID:14681479
- Kirrel1: (TS24, RNA in situ) PMID:22205279
- Kirrel3: (TS25, RNA in situ) PMID:15908127; (TS21, RNA in situ) PMID:15908127; 2 more
- Kit: (TS22, RNA in situ) PMID:14681479
- Kitl: (TS22, RNA in situ) PMID:14681479; (TS21, RNA in situ) PMID:22623663
- Kiz: (TS23, RNA in situ) PMID:16602821
- Klc1 (kinesin light chain 1): (TS23, RNA in situ) PMID:16602821
- Klf10: (TS23, RNA in situ) PMID:16602821
- Klf13: (TS22, RNA in situ) PMID:14681479
- Klf9: (TS26, RNA in situ) PMID:34248495
- Klk1b4: (TS23, RNA in situ) PMID:16602821
- Klk8: (TS23, RNA in situ) PMID:16602821
- Kmt2d: (TS22, RNA in situ) PMID:14681479; (TS21, RNA in situ) PMID:31228576
- Kmt2e: (TS22, RNA in situ) PMID:14681479
- Kmt5b: (TS24, RNA in situ) PMID:36897941; (TS22, RNA in situ) PMID:36897941; 1 more
- Kmt5c: (TS22, RNA in situ) PMID:14681479
- Kpna2: (TS22, RNA in situ) PMID:14681479
- Kpna4: (TS22, RNA in situ) PMID:14681479
- Kremen1: (TS22, RNA in situ) PMID:14681479; (TS23, RNA in situ) PMID:21267068
- Krit1: (TS23, RNA in situ) PMID:16602821
- Krt18 (keratin 18): (TS23, RNA in situ) PMID:16602821
- Krt19: (TS23, RNA in situ) PMID:16602821
- Krtap3-3: (TS23, RNA in situ) PMID:16602821
- Kyat1: (TS22, RNA in situ) PMID:14681479
- L1cam: (TS24, immunohistochemistry) PMID:15188439; (TS22, RNA in situ) PMID:14681479
- L2hgdh: (TS22, RNA in situ) PMID:14681479
- Lamb3: (TS23, RNA in situ) PMID:16602821
- Lamc1: (TS22, RNA in situ) PMID:14681479; (TS23, RNA in situ) PMID:16602821
- Lamc3: (TS25, immunohistochemistry) PMID:21572413; (TS23, RNA in situ) PMID:16602821
- Lamp2: (TS23, RNA in situ) PMID:16602821
- Lancl1 (LanC (bacterial lantibiotic synthetase component C)-like 1): (TS22, RNA in situ) PMID:14681479
- Lap3: (TS22, RNA in situ) PMID:14681479
- Lars1: (TS22, RNA in situ) PMID:14681479
- Ldb1: (TS23, RNA in situ) PMID:16602821; (TS23, RNA in situ) PMID:21267068
- Ldb3: (TS22, RNA in situ) PMID:14681479
- Ldha: (TS22, RNA in situ) PMID:14681479
- Ldhb: (TS22, RNA in situ) PMID:14681479
- Ldhc: (TS22, RNA in situ) PMID:14681479
- Ldlr (low density lipoprotein receptor): (TS20, RNA in situ) PMID:21518694
- Lef1: (TS23, RNA in situ) PMID:21267068; (TS22, RNA in situ) PMID:14681479
- Leng8: (TS23, RNA in situ) PMID:16602821
- Lepr: (TS23, RNA in situ) PMID:16602821
- Lgr4: (TS28, RNA in situ) PMID:37651925; (TS26, RNA in situ) PMID:37651925
- Lgr5: (TS28, RNA in situ) PMID:37651925
- Lgr6: (TS28, RNA in situ) PMID:37651925; (TS26, RNA in situ) PMID:37651925
- Lhx1: (TS22, RNA in situ) PMID:17953485; (TS22, RNA in situ) PMID:14681479; 1 more
- Lhx2: (TS22, RNA in situ) PMID:21060110; (TS22, RNA in situ) PMID:17953485; 10 more
- Lhx3: (TS23, RNA in situ) PMID:16602821; (TS22, RNA in situ) PMID:14681479
- Lhx4: (TS22, RNA in situ) PMID:14681479
- Lhx5: (TS22, RNA in situ) PMID:14681479; (TS22, RNA in situ) PMID:17953485
- Lhx6: (TS27, RNA in situ) PMID:10393337; (TS22, RNA in situ) PMID:14681479; 3 more
- Lhx9: (TS21, RNA in situ) PMID:10756098; (TS21, RNA in situ) PMID:19923199; 4 more
- Lig1: (TS22, RNA in situ) PMID:14681479
- Limch1: (TS23, RNA in situ) PMID:16602821; (TS24, RNA in situ) PMID:15142957
- Limd2: (TS23, RNA in situ) PMID:16602821
- Lims1: (TS23, RNA in situ) PMID:16602821
- Lingo1: (TS28, immunohistochemistry) PMID:18186492; (TS28, western) PMID:18186492; 1 more
- Lipg: (TS22, RNA in situ) PMID:14681479
- Lix1: (TS22, RNA in situ) PMID:14681479
- Llgl1: (TS22, RNA in situ) PMID:14681479
- Lmo1: (TS22, RNA in situ) PMID:14681479
- Lmo2: (TS22, RNA in situ) PMID:14681479
- Lmo4: (TS28, RNA in situ) PMID:24262147
- Lncbar: (TS22, RT-PCR) PMID:35020876
- Lpar1: (TS27, RNA in situ) PMID:30847983; (TS28, immunohistochemistry) PMID:30847983; 6 more
- Lpar2 (lysophosphatidic acid receptor 2): (TS28, RNA in situ) PMID:30847983; (TS28, RT-PCR) PMID:30847983; 6 more
- Lpar3: (TS23, RNA in situ) PMID:16602821
- Lpar4: (TS28, RNA in situ) PMID:30847983; (TS28, RT-PCR) PMID:30847983; 4 more
- Lpar6: (TS24, RT-PCR) PMID:30847983; (TS28, RNA in situ) PMID:30847983; 4 more
- Lpl: (TS22, RNA in situ) PMID:14681479; (TS27, RNA in situ) PMID:34163074
- Lrfn2: (TS23, RNA in situ) PMID:16602821
- Lrfn5: (TS23, RNA in situ) PMID:16602821
- Lrig1: (TS22, RNA in situ) PMID:14681479
- Lrig2: (TS23, RNA in situ) PMID:16602821
- Lrig3 (leucine-rich repeats and immunoglobulin-like domains 3): (TS23, RNA in situ) PMID:16602821
- Lrp1: (TS23, RNA in situ) PMID:7514554
- Lrp10: (TS23, RNA in situ) PMID:16602821
- Lrp12: (TS23, RNA in situ) PMID:16602821
- Lrp5: (TS22, RNA in situ) PMID:14681479; (TS22, RNA in situ) PMID:17953485; 1 more
- Lrp6: (TS23, RNA in situ) PMID:21267068; (TS22, RNA in situ) PMID:14681479
- Lrp8: (TS26, RNA in situ) PMID:11859196
- Lrpap1: (TS23, RNA in situ) PMID:16602821
- Lrrc3: (TS22, RNA in situ) PMID:14681479
- Lrrc4: (TS23, RNA in situ) PMID:16602821
- Lrrc47: (TS23, RNA in situ) PMID:16602821
- Lrrk2: (TS24, RNA in situ) PMID:20403420; (TS27, RNA in situ) PMID:20403420
- Lrrn1: (TS20, RNA in situ) PMID:34170322
- Lrrn3: (TS23, RNA in situ) PMID:16602821
- Lrrtm1: (TS23, RNA in situ) PMID:16602821
- Lsamp: (TS22, RNA in situ) PMID:14681479; (TS23, knock-in reporter) PMID:24633737
- Lss (lanosterol synthase): (TS22, RNA in situ) PMID:14681479
- Lta4h: (TS22, RNA in situ) PMID:14681479
- Luc7l3: (TS23, RNA in situ) PMID:16602821
- Ly6h: (TS23, RNA in situ) PMID:16602821
- Ly6k: (TS23, RNA in situ) PMID:16602821
- Lynx1: (TS23, RNA in situ) PMID:16602821; (TS22, RNA in situ) PMID:14681479
- Lypd6 (LY6/PLAUR domain containing 6): (TS23, RNA in situ) PMID:16602821
- Lypla2: (TS22, RNA in situ) PMID:14681479
- Lztr1 (leucine-zipper-like transcriptional regulator, 1): (TS22, RNA in situ) PMID:14681479
- Lzts3: (TS23, RNA in situ) PMID:16602821
- Macf1 (microtubule-actin crosslinking factor 1): (TS23, RNA in situ) PMID:16602821
- Macroh2a1: (TS23, RNA in situ) PMID:16602821; (TS22, RNA in situ) PMID:14681479
- Madd: (TS26, RT-PCR) PMID:30995482
- Mafb: (TS22, RNA in situ) PMID:14681479
- Mafg: (TS22, RNA in situ) PMID:14681479
- Mageh1: (TS22, RNA in situ) PMID:14681479
- Magoh: (TS20, RT-PCR) PMID:27618312
- Malat1: (TS23, RNA in situ) PMID:16602821
- Man1a2: (TS23, RNA in situ) PMID:16602821; (TS22, RNA in situ) PMID:14681479
- Man2b1: (TS22, RNA in situ) PMID:14681479
- Manf: (TS22, immunohistochemistry) PMID:18718866; (TS20, RNA in situ) PMID:18718866; 1 more
- Mansc1: (TS22, RNA in situ) PMID:14681479
- Maoa (monoamine oxidase A): (TS22, RNA in situ) PMID:14681479; (TS23, RNA in situ) PMID:16602821
- Maob: (TS23, RNA in situ) PMID:16602821
- Map1b: (TS25, immunohistochemistry) PMID:28414797; (TS23, RNA in situ) PMID:16602821
- Map2: (TS28, immunohistochemistry) PMID:29317193; (TS23, RNA in situ) PMID:16602821; 4 more
- Map2k1: (TS22, RNA in situ) PMID:14681479
- Map2k2: (TS22, RNA in situ) PMID:14681479
- Map2k3: (TS22, RNA in situ) PMID:14681479
- Map2k4: (TS22, RNA in situ) PMID:14681479
- Map2k6: (TS22, RNA in situ) PMID:14681479
- Map3k12: (TS22, RNA in situ) PMID:14681479
- Map3k14: (TS22, RNA in situ) PMID:14681479
- Map3k2: (TS22, RNA in situ) PMID:14681479; (TS23, RNA in situ) PMID:16602821
- Map3k4 (mitogen-activated protein kinase kinase kinase 4): (TS28, RNA in situ) PMID:17145501
- Map3k5: (TS22, RNA in situ) PMID:14681479; (TS23, RNA in situ) PMID:16602821
- Map4k3: (TS22, RNA in situ) PMID:14681479
- Mapk1: (TS22, RNA in situ) PMID:14681479
- Mapk10: (TS23, RNA in situ) PMID:21267068; (TS23, RNA in situ) PMID:16602821
- Mapk3: (TS22, RNA in situ) PMID:14681479
- Mapk6: (TS22, RNA in situ) PMID:14681479
- Mapk8: (TS23, RNA in situ) PMID:21267068
- Mapk8ip2: (TS22, RNA in situ) PMID:14681479
- Mapkbp1: (TS23, RNA in situ) PMID:16602821
- Mapt (microtubule-associated protein tau): (TS25, immunohistochemistry) PMID:28414797
- Marcksl1: (TS22, RNA in situ) PMID:14681479; (TS23, RNA in situ) PMID:16602821
- Mars1: (TS22, RNA in situ) PMID:14681479
- Mast2: (TS23, RNA in situ) PMID:16602821
- Matn4: (TS28, immunohistochemistry) PMID:11279097
- Mau2: (TS22, RNA in situ) PMID:14681479
- Maz: (TS22, RNA in situ) PMID:14681479
- Mbd1: (TS23, RNA in situ) PMID:16602821
- Mbd2: (TS23, RNA in situ) PMID:16602821
- Mbd3 (methyl-CpG binding domain protein 3): (TS23, RNA in situ) PMID:16602821
- Mbd4: (TS23, RNA in situ) PMID:16602821
- Mbip (MAP3K12 binding inhibitory protein 1): (TS22, RT-PCR) PMID:18799682
- Mbnl2: (TS26, RT-PCR) PMID:30995482
- Mboat7: (TS22, RNA in situ) PMID:14681479; (TS26, immunohistochemistry) PMID:23097495
- Mbp: (TS28, immunohistochemistry) PMID:15813925
- Mbtps2: (TS22, RT-PCR) PMID:19638226; (TS24, RT-PCR) PMID:19638226; 3 more
- Mc3r: (TS23, RNA in situ) PMID:16602821
- Mc4r: (TS22, RNA in situ) PMID:14681479
- Mccc1: (TS22, RNA in situ) PMID:14681479
- Mcfd2: (TS23, RNA in situ) PMID:16602821
- Mcm5 (minichromosome maintenance complex component 5): (TS22, RNA in situ) PMID:14681479
- Mcm7: (TS22, RNA in situ) PMID:14681479
- Mcph1: (TS22, western) PMID:21947081
- Mdh1: (TS22, RNA in situ) PMID:14681479
- Mdh2: (TS22, RNA in situ) PMID:17626619; (TS22, RNA in situ) PMID:14681479
- Mdk: (TS23, RNA in situ) PMID:16602821; (TS22, immunohistochemistry) PMID:7867507; 2 more
- Me1: (TS22, RNA in situ) PMID:14681479
- Me2: (TS22, RNA in situ) PMID:14681479
- Mecom: (TS22, RNA in situ) PMID:14681479
- Mecp2: (TS22, RNA in situ) PMID:14681479; (TS23, RNA in situ) PMID:16602821
- Med1: (TS23, RNA in situ) PMID:12270043; (TS23, RNA in situ) PMID:16602821; 2 more
- Med14: (TS22, RNA in situ) PMID:14681479
- Med26: (TS23, RNA in situ) PMID:16602821
- Medag: (TS23, RNA in situ) PMID:16602821
- Mef2a: (TS26, RT-PCR) PMID:30995482
- Mef2c: (TS26, RT-PCR) PMID:30995482; (TS23, RNA in situ) PMID:16602821; 2 more
- Mef2d: (TS27, RT-PCR) PMID:30995482; (TS22, RT-PCR) PMID:30995482; 2 more
- Meg3: (TS24, RNA in situ) PMID:16356785
- Meis1: (TS23, RNA in situ) PMID:16602821
- Meis2: (TS22, RNA in situ) PMID:9337138; (TS22, RNA in situ) PMID:14681479
- Melk: (TS22, RNA in situ) PMID:14681479
- Memo1 (mediator of cell motility 1): (TS22, RNA in situ) PMID:14681479
- Mertk: (TS23, RNA in situ) PMID:16602821
- Met: (TS23, RNA in situ) PMID:16602821
- Metrnl: (TS23, RNA in situ) PMID:16602821
- Mettl15: (TS20, RT-PCR) PMID:33627187
- Mettl2: (TS23, RNA in situ) PMID:16602821
- Mettl22: (TS23, RNA in situ) PMID:16602821
- Mettl6: (TS22, RNA in situ) PMID:14681479
- Mfap2: (TS23, RNA in situ) PMID:16602821
- Mfng (MFNG O-fucosylpeptide 3-beta-N-acetylglucosaminyltransferase): (TS22, RNA in situ) PMID:14681479
- Mgat2: (TS22, RNA in situ) PMID:14681479
- Mgat4b: (TS22, RNA in situ) PMID:14681479
- Mgat5: (TS22, RNA in situ) PMID:14681479
- Mgat5b: (TS28, RNA in situ) PMID:22715095
- Mgll: (TS22, RNA in situ) PMID:14681479
- Mgst3: (TS22, RNA in situ) PMID:14681479
- Mif: (TS23, RNA in situ) PMID:16602821; (TS22, RNA in situ) PMID:14681479
- Mir124a-1: (TS24, RT-PCR) PMID:31653921; (TS21, RT-PCR) PMID:31653921; 1 more
- Mir124a-2: (TS24, RT-PCR) PMID:31653921; (TS21, RT-PCR) PMID:31653921; 1 more
- Mir124a-3: (TS24, RT-PCR) PMID:31653921; (TS27, RT-PCR) PMID:31653921; 1 more
- Mir128-1: (TS24, RNA in situ) PMID:30578296
- Mir128-2: (TS24, RNA in situ) PMID:30578296
- Mir137 (microRNA 137): (TS24, RNA in situ) PMID:30578296
- Mir210: (TS23, northern) PMID:27411104; (TS21, northern) PMID:27411104; 9 more
- Mir34b: (TS22, RNA in situ) PMID:27707753
- Mir449a: (TS22, RNA in situ) PMID:27707753
- Mir495: (TS22, RNA in situ) PMID:39664574
- Mir7-1: (TS22, RNA in situ) PMID:27707753
- Mir708: (TS26, RNA in situ) PMID:30578296; (TS24, RNA in situ) PMID:30578296; 1 more
- Mir712: (TS26, RNA in situ) PMID:30578296
- Mir9-1: (TS24, RNA in situ) PMID:30578296
- Mir9-2: (TS24, RNA in situ) PMID:30578296
- Mir9-2hg: (TS22, RNA in situ) PMID:14681479
- Mir9-3 (microRNA 9-3): (TS24, RNA in situ) PMID:30578296
- Mirlet7a-1 (microRNA let7a-1): (TS27, RT-PCR) PMID:31653921; (TS24, RT-PCR) PMID:31653921; 1 more
- Mirlet7a-2: (TS21, RT-PCR) PMID:31653921; (TS27, RT-PCR) PMID:31653921; 1 more
- Mirlet7b: (TS24, RT-PCR) PMID:31653921; (TS27, RT-PCR) PMID:31653921; 2 more
- Mirlet7c-1: (TS21, RT-PCR) PMID:31653921; (TS27, RT-PCR) PMID:31653921; 1 more
- Mirlet7c-2: (TS21, RT-PCR) PMID:31653921; (TS24, RT-PCR) PMID:31653921; 1 more
- Mirlet7d (microRNA let7d): (TS24, RNA in situ) PMID:31653921; (TS24, RT-PCR) PMID:31653921; 3 more
- Mirlet7f-1: (TS21, RT-PCR) PMID:31653921; (TS24, RT-PCR) PMID:31653921; 1 more
- Mirlet7f-2: (TS27, RT-PCR) PMID:31653921; (TS24, RT-PCR) PMID:31653921; 1 more
- Mis18a: (TS22, RNA in situ) PMID:14681479
- Mitf: (TS23, RNA in situ) PMID:21267068
- Mki67: (TS25, immunohistochemistry) PMID:22516202; (TS22, immunohistochemistry) PMID:27225772; 9 more
- Mknk1: (TS22, RNA in situ) PMID:14681479
- Mllt1: (TS24, RNA in situ) PMID:27321927
- Mlst8 (MTOR associated protein, LST8 homolog (S. cerevisiae)): (TS23, RNA in situ) PMID:16602821
- Mm2pr: (TS23, RNA in situ) PMID:16602821
- Mmp15: (TS22, RNA in situ) PMID:14681479
- Mmp17 (matrix metallopeptidase 17): (TS27, knock-in reporter) PMID:28926609
- Mmp2: (TS27, RT-PCR) PMID:19092727; (TS25, RT-PCR) PMID:19092727; 2 more
- Mmp9: (TS22, RT-PCR) PMID:19092727; (TS27, RT-PCR) PMID:19092727; 3 more
- Mndal: (TS23, RNA in situ) PMID:16602821
- Mobp: (TS23, RNA in situ) PMID:16602821
- Mpc1: (TS23, RNA in situ) PMID:16602821
- Mpdz (multiple PDZ domain crumbs cell polarity complex component): (TS23, RNA in situ) PMID:16602821
- Mrpl15: (TS23, RNA in situ) PMID:16602821
- Mrpl49: (TS23, RNA in situ) PMID:16602821
- Mrpl58: (TS23, RNA in situ) PMID:16602821
- Mrps16: (TS23, RNA in situ) PMID:16602821
- Mrps22 (mitochondrial ribosomal protein S22): (TS23, RNA in situ) PMID:16602821
- Ms4a1: (TS23, RNA in situ) PMID:16602821
- Ms4a3: (TS21, immunohistochemistry) PMID:15704002
- Msi2: (TS28, immunohistochemistry) PMID:11588182; (TS23, RNA in situ) PMID:16602821
- Msmo1: (TS22, RNA in situ) PMID:14681479; (TS23, RNA in situ) PMID:16602821
- Msra: (TS22, RNA in situ) PMID:14681479
- Msto1: (TS22, RNA in situ) PMID:14681479
- Msx1: (TS23, RNA in situ) PMID:16602821
- mt-Atp6: (TS22, RNA in situ) PMID:14681479
- mt-Co3: (TS22, RNA in situ) PMID:14681479
- mt-Nd5: (TS23, RNA in situ) PMID:16602821
- Mtap: (TS22, RNA in situ) PMID:14681479
- Mtcl3: (TS22, RNA in situ) PMID:14681479
- Mtf2: (TS22, RNA in situ) PMID:14681479
- Mthfd1: (TS20, immunohistochemistry) PMID:17111379; (TS22, RNA in situ) PMID:14681479
- Mthfd1l: (TS22, RNA in situ) PMID:14681479
- Mthfd2: (TS22, RNA in situ) PMID:14681479
- Mthfr: (TS23, RNA in situ) PMID:16602821
- Mtmr1: (TS22, RNA in situ) PMID:14681479
- Mtmr3: (TS22, RNA in situ) PMID:14681479
- Mtmr6: (TS22, RNA in situ) PMID:14681479
- Mtmr7: (TS22, RNA in situ) PMID:14681479; (TS23, RNA in situ) PMID:16602821
- Mtor: (TS23, western) PMID:33323119; (TS23, immunohistochemistry) PMID:33323119; 1 more
- Mtpn: (TS22, RNA in situ) PMID:14681479
- Mtr: (TS22, RNA in situ) PMID:14681479
- Mupc: (TS22, RNA in situ) PMID:14681479
- Mvk: (TS22, RNA in situ) PMID:14681479
- Mxd1: (TS22, RNA in situ) PMID:14681479
- Myb: (TS22, RNA in situ) PMID:14681479; (TS23, RNA in situ) PMID:16602821
- Mybbp1a: (TS22, RNA in situ) PMID:14681479
- Myc: (TS23, RNA in situ) PMID:16602821
- Mycl (Mycl proto-oncogene, bHLH transcription factor): (TS23, RNA in situ) PMID:8657155
- Mycn: (TS23, RNA in situ) PMID:16602821
- Mylip: (TS22, RNA in situ) PMID:14681479
- Mylk: (TS23, RNA in situ) PMID:16602821
- Myo10: (TS23, RNA in situ) PMID:16602821
- Myo1b: (TS23, RNA in situ) PMID:16602821
- Myo5a: (TS23, RNA in situ) PMID:16602821
- Myo7a: (TS23, RNA in situ) PMID:16602821
- Myt1l: (TS23, RNA in situ) PMID:16602821
- Naa50: (TS22, RNA in situ) PMID:14681479
- Nae1: (TS23, RNA in situ) PMID:16602821
- Nagk: (TS22, RNA in situ) PMID:14681479
- Naip5: (TS23, RNA in situ) PMID:16602821
- Nampt: (TS22, RNA in situ) PMID:14681479
- Nanos1: (TS23, RNA in situ) PMID:16602821
- Napa: (TS23, RNA in situ) PMID:16602821
- Napb: (TS26, RT-PCR) PMID:30995482
- Nars1: (TS22, RNA in situ) PMID:14681479
- Naxe: (TS23, RNA in situ) PMID:16602821
- Nbr1: (TS23, RNA in situ) PMID:16602821
- Ncam1: (TS23, RNA in situ) PMID:16602821; (TS28, immunohistochemistry) PMID:1723996
- Ncam2: (TS22, RNA in situ) PMID:14681479
- Ncf1 (neutrophil cytosolic factor 1): (TS22, RNA in situ) PMID:14681479
- Nck2: (TS23, RNA in situ) PMID:16602821
- Nckap1 (NCK-associated protein 1): (TS23, RNA in situ) PMID:16602821
- Nckap5l: (TS23, RNA in situ) PMID:16602821
- Nckipsd: (TS23, RNA in situ) PMID:16602821
- Ncoa2: (TS23, RNA in situ) PMID:16602821
- Ncoa6: (TS22, RNA in situ) PMID:14681479; (TS23, RNA in situ) PMID:16602821
- Ncor1 (nuclear receptor co-repressor 1): (TS23, RNA in situ) PMID:16602821; (TS22, RNA in situ) PMID:14681479
- Ndel1: (TS22, RNA in situ) PMID:14681479
- Ndfip1: (TS23, western) PMID:23897647; (TS21, western) PMID:23897647; 3 more
- Ndfip2: (TS23, RNA in situ) PMID:16602821
- Ndn: (TS22, RNA in situ) PMID:14681479
- Ndrg2 (N-myc downstream regulated gene 2): (TS22, RNA in situ) PMID:14681479
- Ndrg4: (TS23, RNA in situ) PMID:16602821
- Ndst3: (TS23, RNA in situ) PMID:16602821
- Ndufa1: (TS22, RNA in situ) PMID:14681479
- Ndufa10: (TS22, RNA in situ) PMID:14681479
- Ndufa12: (TS22, RNA in situ) PMID:14681479
- Ndufa13: (TS23, RNA in situ) PMID:16602821; (TS22, RNA in situ) PMID:14681479
- Ndufa6: (TS22, RNA in situ) PMID:14681479
- Ndufab1: (TS22, RNA in situ) PMID:14681479
- Ndufb10: (TS22, RNA in situ) PMID:14681479
- Ndufb11: (TS23, RNA in situ) PMID:16602821
- Ndufb3: (TS22, RNA in situ) PMID:14681479
- Ndufc2: (TS22, RNA in situ) PMID:14681479
- Ndufs1: (TS22, RNA in situ) PMID:14681479
- Ndufs2 (NADH:ubiquinone oxidoreductase core subunit S2): (TS22, RNA in situ) PMID:14681479
- Ndufs3 (NADH:ubiquinone oxidoreductase core subunit S3): (TS22, RNA in situ) PMID:14681479
- Ndufv3: (TS22, RNA in situ) PMID:14681479
- Nectin3: (TS23, RNA in situ) PMID:16602821
- Nedd4l (neural precursor cell expressed, developmentally down-regulated gene 4-like): (TS23, RNA in situ) PMID:16602821
- Nedd8: (TS23, RNA in situ) PMID:16602821
- Nefh: (TS22, immunohistochemistry) PMID:21733846
- Nefm: (TS28, immunohistochemistry) PMID:30766872
- Negr1: (TS22, RNA in situ) PMID:14681479
- Nek6: (TS22, RNA in situ) PMID:14681479
- Nek7: (TS22, RNA in situ) PMID:14681479
- Neo1: (TS27, western) PMID:27225772; (TS22, RNA in situ) PMID:14681479
- Nes: (TS22, immunohistochemistry) PMID:27225772; (TS22, RT-PCR) PMID:22328498; 6 more
- Neto1: (TS28, RNA in situ) PMID:15464227
- Neto2: (TS23, RNA in situ) PMID:16602821; (TS28, RNA in situ) PMID:15464227
- Neurl1b: (TS25, RNA in situ) PMID:19723503
- Neurod1: (TS26, RNA in situ) PMID:14681189; (TS22, RNA in situ) PMID:14681479; 2 more
- Neurod4: (TS22, RNA in situ) PMID:17953485; (TS22, RNA in situ) PMID:14681479; 1 more
- Neurod6: (TS22, RNA in situ) PMID:17953485; (TS22, RNA in situ) PMID:14681479; 1 more
- Neurog1: (TS26, RNA in situ) PMID:23027973; (TS23, RT-PCR) PMID:23027973; 5 more
- Neurog2: (TS23, RNA in situ) PMID:25191221; (TS23, RNA in situ) PMID:16602821; 4 more
- Neurog3: (TS22, RNA in situ) PMID:14681479
- Nf1: (TS28, immunohistochemistry) PMID:19892785; (TS23, immunohistochemistry) PMID:33323119; 1 more
- Nf2: (TS22, RNA in situ) PMID:14681479; (TS20, immunohistochemistry) PMID:23863479
- Nfatc2: (TS23, RNA in situ) PMID:21267068
- Nfatc4: (TS23, RNA in situ) PMID:21267068
- Nfe2l2: (TS22, RNA in situ) PMID:14681479
- Nfia: (TS21, immunohistochemistry) PMID:18335562; (TS26, immunohistochemistry) PMID:18335562; 5 more
- Nfib (nuclear factor I/B): (TS28, immunohistochemistry) PMID:18335562; (TS23, immunohistochemistry) PMID:18335562; 7 more
- Nfil3: (TS23, RNA in situ) PMID:16602821
- Nfix: (TS22, RNA in situ) PMID:14681479; (TS22, RNA in situ) PMID:9056636
- Nfkb1: (TS22, RNA in situ) PMID:14681479
- Nfrkb: (TS22, RNA in situ) PMID:14681479
- Nfs1: (TS22, RNA in situ) PMID:14681479; (TS23, RNA in situ) PMID:16602821
- Nfyb: (TS22, RNA in situ) PMID:14681479
- Ngfr: (TS26, RNA in situ) PMID:12196586; (TS26, RNA in situ) PMID:22923088; 2 more
- Nhlrc2: (TS23, RNA in situ) PMID:16602821
- Nipbl: (TS22, RNA in situ) PMID:14681479
- Nisch: (TS23, RNA in situ) PMID:16602821
- Nkain3: (TS23, RNA in situ) PMID:16602821
- Nkain4 (Na+/K+ transporting ATPase interacting 4): (TS23, RNA in situ) PMID:16602821; (TS22, RNA in situ) PMID:14681479
- Nkd1: (TS23, RNA in situ) PMID:16602821; (TS23, RNA in situ) PMID:21267068
- Nkd2: (TS23, RNA in situ) PMID:16602821
- Nkx2-1: (TS23, RNA in situ) PMID:16602821; (TS22, RT-PCR) PMID:18799682
- Nkx2-4: (TS22, RNA in situ) PMID:14681479
- Nkx3-2 (NK3 homeobox 2): (TS22, RNA in situ) PMID:14681479; (TS23, RNA in situ) PMID:16602821
- Nlgn3: (TS23, RNA in situ) PMID:16602821
- Nlrp3: (TS23, RNA in situ) PMID:16602821
- Nme1: (TS22, RNA in situ) PMID:17033939; (TS22, RNA in situ) PMID:14681479
- Nme2: (TS22, RNA in situ) PMID:14681479
- Nme6: (TS22, RNA in situ) PMID:14681479
- Nme7: (TS22, RNA in situ) PMID:14681479
- Nmnat2: (TS22, RNA in situ) PMID:14681479
- Nnat: (TS23, RNA in situ) PMID:16602821
- Noct: (TS23, RNA in situ) PMID:16602821
- Nomo1: (TS23, RNA in situ) PMID:16602821
- Nos1: (TS21, immunohistochemistry) PMID:22262671; (TS22, RNA in situ) PMID:14681479; 4 more
- Nos3 (nitric oxide synthase 3, endothelial cell): (TS22, RNA in situ) PMID:14681479
- Notch1: (TS23, RNA in situ) PMID:25191221
- Notch2: (TS23, RNA in situ) PMID:16602821
- Notch3: (TS22, RNA in situ) PMID:14681479; (TS23, RNA in situ) PMID:16602821
- Notch4: (TS23, RNA in situ) PMID:16602821
- Nova1: (TS23, RNA in situ) PMID:16602821; (TS28, RT-PCR) PMID:22258141
- Nova2: (TS23, RNA in situ) PMID:16602821
- Npas1 (neuronal PAS domain protein 1): (TS28, RNA in situ) PMID:9012850
- Npepps: (TS22, RNA in situ) PMID:14681479
- Npr2: (TS22, RNA in situ) PMID:14681479
- Npr3: (TS23, RNA in situ) PMID:16602821
- Nptx1: (TS23, RNA in situ) PMID:16602821
- Npy: (TS26, immunohistochemistry) PMID:12379852; (TS27, immunohistochemistry) PMID:12642493
- Npy2r: (TS23, RNA in situ) PMID:16602821
- Npy5r: (TS23, RNA in situ) PMID:16602821
- Nr0b1: (TS22, RNA in situ) PMID:14681479
- Nr1d2: (TS22, RNA in situ) PMID:14681479
- Nr2c2: (TS24, RNA in situ) PMID:9694834
- Nr2e1: (TS22, RNA in situ) PMID:14681479; (TS22, RNA in situ) PMID:17953485
- Nr2f1: (TS21, immunohistochemistry) PMID:40204944; (TS22, RNA in situ) PMID:7708064; 9 more
- Nr2f2: (TS22, RNA in situ) PMID:7708064; (TS22, RNA in situ) PMID:14681479; 3 more
- Nr2f6: (TS23, RNA in situ) PMID:16602821; (TS22, RNA in situ) PMID:14681479
- Nr3c1: (TS23, RNA in situ) PMID:16602821
- Nr4a2: (TS23, RNA in situ) PMID:16602821; (TS26, immunohistochemistry) PMID:22516202; 1 more
- Nr6a1: (TS28, knock-in reporter) PMID:19164181
- Nras: (TS23, RNA in situ) PMID:16602821
- Nrcam: (TS22, RNA in situ) PMID:14681479; (TS28, immunohistochemistry) PMID:30766872; 1 more
- Nrep: (TS23, RNA in situ) PMID:16602821
- Nrg1 (neuregulin 1): (TS23, RNA in situ) PMID:34170322
- Nrg4: (TS26, RT-PCR) PMID:29317193; (TS27, RT-PCR) PMID:29317193; 4 more
- Nrip1: (TS22, RNA in situ) PMID:14681479; (TS23, RNA in situ) PMID:16602821
- Nrp1: (TS26, RNA in situ) PMID:8748368; (TS22, RNA in situ) PMID:8748368; 9 more
- Nrp2: (TS26, immunohistochemistry) PMID:17259176; (TS23, RNA in situ) PMID:16602821; 2 more
- Nrtn: (TS23, RNA in situ) PMID:16602821
- Nrxn1 (neurexin I): (TS26, RT-PCR) PMID:30995482
- Nsd2: (TS22, RNA in situ) PMID:14681479
- Nsdhl: (TS22, immunohistochemistry) PMID:19631568
- Nsf: (TS23, RNA in situ) PMID:16602821
- Nsfl1c: (TS23, RNA in situ) PMID:16602821
- Nsg1: (TS23, RNA in situ) PMID:16602821
- Nsmf: (TS23, RNA in situ) PMID:16602821; (TS26, RT-PCR) PMID:30995482
- Nt5c2: (TS22, RNA in situ) PMID:14681479
- Nt5c3: (TS22, RNA in situ) PMID:14681479
- Ntan1: (TS22, RNA in situ) PMID:14681479
- Ntf3: (TS22, RNA in situ) PMID:14681479
- Ntm: (TS22, RNA in situ) PMID:14681479; (TS23, RNA in situ) PMID:16602821
- Ntn1: (TS23, RNA in situ) PMID:21673655; (TS23, RNA in situ) PMID:16602821
- Ntn4: (TS23, RNA in situ) PMID:16602821
- Ntrk2: (TS22, RNA in situ) PMID:14681479; (TS23, RNA in situ) PMID:16602821
- Ntrk3: (TS21, RNA in situ) PMID:8223273; (TS22, RNA in situ) PMID:14681479; 3 more
- Nts: (TS23, RNA in situ) PMID:16602821
- Ntsr1: (TS23, RNA in situ) PMID:16602821; (TS24, RNA in situ) PMID:15142957
- Nudc: (TS22, RNA in situ) PMID:14681479
- Nudt2: (TS22, RNA in situ) PMID:14681479
- Nudt21: (TS23, RNA in situ) PMID:16602821; (TS22, RNA in situ) PMID:14681479
- Nudt5: (TS22, RNA in situ) PMID:14681479
- Nudt9 (nudix hydrolase 9): (TS23, RNA in situ) PMID:16602821
- Nuf2: (TS22, RNA in situ) PMID:14681479
- Numb: (TS23, RNA in situ) PMID:16602821
- Numbl: (TS23, RNA in situ) PMID:16602821
- Nup50: (TS23, RNA in situ) PMID:16602821
- Nwd1 (NACHT and WD repeat domain containing 1): (TS28, immunohistochemistry) PMID:30004576
- Oasl2: (TS23, RNA in situ) PMID:16602821
- Oat: (TS22, RNA in situ) PMID:14681479
- Ocln: (TS22, RNA in situ) PMID:14681479
- Odc1: (TS22, RNA in situ) PMID:14681479; (TS23, RNA in situ) PMID:16602821
- Ogdh: (TS22, RNA in situ) PMID:17626619; (TS22, RNA in situ) PMID:14681479; 1 more
- Ogt: (TS22, RNA in situ) PMID:14681479
- Olfm1: (TS23, RNA in situ) PMID:16602821
- Olig1 (oligodendrocyte transcription factor 1): (TS23, RNA in situ) PMID:16602821
- Olig2: (TS22, RNA in situ) PMID:12837627; (TS26, immunohistochemistry) PMID:32913108; 2 more
- Omp: (TS23, RNA in situ) PMID:16602821
- Onecut3: (TS22, RNA in situ) PMID:14681479
- Oosp2: (TS23, RNA in situ) PMID:16602821
- Ophn1: (TS23, RNA in situ) PMID:16602821
- Or1e21 (olfactory receptor family 1 subfamily E member 21): (TS23, RNA in situ) PMID:16602821
- Or2y7: (TS23, RNA in situ) PMID:16602821
- Or8b39: (TS23, RNA in situ) PMID:16602821
- Os9: (TS22, RNA in situ) PMID:14681479
- Osbpl1a: (TS23, RNA in situ) PMID:16602821
- Osbpl6: (TS28, RNA in situ) PMID:30028970
- Otp: (TS22, RNA in situ) PMID:14681479
- Otx1 (orthodenticle homeobox 1): (TS23, RNA in situ) PMID:16602821; (TS26, RNA in situ) PMID:8743751; 4 more
- Otx2 (orthodenticle homeobox 2): (TS23, RNA in situ) PMID:16602821; (TS22, RNA in situ) PMID:14681479
- P2rx4: (TS23, RNA in situ) PMID:16602821
- P3h4: (TS22, RNA in situ) PMID:14681479
- Pabir2: (TS23, RNA in situ) PMID:16602821
- Pabpn1: (TS23, RNA in situ) PMID:16602821
- Pacsin1: (TS23, RNA in situ) PMID:16602821
- Pacsin3: (TS23, RNA in situ) PMID:16602821
- Pafah1b1: (TS23, RNA in situ) PMID:16602821; (TS22, RNA in situ) PMID:14681479
- Pafah1b2: (TS22, RNA in situ) PMID:14681479
- Pafah1b3: (TS22, RNA in situ) PMID:14681479; (TS23, RNA in situ) PMID:16602821

Structure: neocortex
Identifier: EMAPA:32842
Parent terms: part of cerebral cortex; part of pallium
Child terms with annotated genes: neocortex layer (511); neocortex region (326); prelimbic area (11)
